# M16.100

Organism: Homo sapiens
Source: BloodGen3 blood transcription modules
Method: co-expression across 16 blood transcriptome conditions

Genes (18):
- CANT1 (calcium activated nucleotidase 1)
- CPPED1 (calcineurin like phosphoesterase domain containing 1)
- DHRS9 (dehydrogenase/reductase 9)
- EPS15L1 (epidermal growth factor receptor pathway substrate 15 like 1)
- FAM91A1 (family with sequence similarity 91 member A1)
- FOS (Fos proto-oncogene, AP-1 transcription factor subunit)
- FTH1P8 (ferritin heavy chain 1 pseudogene 8)
- GCA (grancalcin)
- LYN (LYN proto-oncogene, Src family tyrosine kinase)
- HS.171171
- HS.193406
- HS.552025
- HS.571245
- MNDA (myeloid cell nuclear differentiation antigen)
- OGFRL1 (opioid growth factor receptor like 1)
- QPCT (glutaminyl-peptide cyclotransferase)
- QTMAN (queuosine-tRNA mannosyltransferase)
- SIGLEC7 (sialic acid binding Ig like lectin 7)

Module aggregate: A33
